# negative regulation of hemopoiesis (GO:1903707)

Organism: Drosophila melanogaster
Source: FlyEnrichr library GO Biological Process 2018
Set type: genes annotated to a Gene Ontology biological process

Genes (10):
- cher (cheerio)
- CSN5 (COP9 signalosome subunit 5)
- He (Hemese)
- heix (heixuedian)
- krz (kurtz)
- lwr (lesswright)
- N (Notch)
- neur (neuralized)
- Ser (Serrate)
- Ulp1 (Ulp1)
